Organism: Homo sapiens
Source: Harmonizome dataset GO Biological Process Annotations 2025
Set type: biological process
Association: gene-biological process associations from curated gene annotations
Measurement: association by literature curation

Genes (22):
- MAJIN (membrane anchored junction protein)
- ZCWPW1 (zinc finger CW-type and PWWP domain containing 1)
- TERB2 (telomere repeat binding bouquet formation protein 2)
- ANKRD31 (ankyrin repeat domain 31)
- SIRT7 (sirtuin 7)
- C14orf39 (chromosome 14 open reading frame 39)
- MEIOB (meiosis specific with OB-fold)
- MEIKIN (meiotic kinetochore factor)
- FMN2 (formin 2)
- MEI4 (meiotic double-stranded break formation protein 4)
- RNF212B (ring finger protein 212B)
- PSMC3IP (PSMC3 interacting protein)
- RNF212 (ring finger protein 212)
- SYCP1 (synaptonemal complex protein 1)
- PTTG1 (PTTG1 regulator of sister chromatid separation, securin)
- PRDM9 (PR/SET domain 9)
- MND1 (meiotic nuclear divisions 1)
- KASH5 (KASH domain containing 5)
- TERB1 (telomere repeat binding bouquet formation protein 1)
- PTTG2 (pituitary tumor-transforming 2)
- FANCD2 (FA complementation group D2)
- IHO1 (interactor of HORMAD1 1)

Gene list: homologous chromosome segregation
The cell cycle process in which replicated homologous chromosomes are organized and then physically separated and apportioned to two sets during the first division of the meiotic cell cycle. Each replicated chromosome, composed of two sister chromatids, aligns at the cell equator, paired with its homologous partner; this pairing off, referred to as synapsis, permits genetic recombination. One homolog (both sister chromatids) of each morphologic type goes into each of the resulting chromosome sets. (Gene Ontology, GO_0045143)
Link: http://amigo.geneontology.org/amigo/term/GO:0045143
